Gene list: carbohydrate derivative binding
Species: Homo sapiens
Database: Harmonizome dataset GO Molecular Function Annotations 2015
Description: Interacting selectively and non-covalently with a carbohydrate derivative. (Gene Ontology, GO_0097367)
Link: http://amigo.geneontology.org/amigo/term/GO:0097367
Set type: molecular function

Genes (2127):
UBE2J1, PRKAG1, KIF26B, KSR1, SEPTIN5, CNBD2, UBE2W, REG4, MAP4K4, MYH9, NARS2, ATP2B1, ABCG2, RAB36, GNAL, TNXB, FCN1, DIRAS2, KATNAL1, CDC7, NRBP2, MYO9A, CHD1, DHX9, SELE,
CAMK2A, NEK2, FBXO17, CTSK, GLYCTK, NME3, CSF1R, GCLC, TYW1, TEC, LAMC2, SRP54, CDH1, TPK1, GRK6, PI4KB, CLCN5, AGAP1, CHD5, BMPR1A, LYN, MAP2K3, WNK2, BCR, NPR1,
PIP5K1A, TUBB1, IGF1R, THBS1, PDGFRB, CXCL11, RHOF, CD4, MX2, DHX40, LARS2, PIKFYVE, BCKDK, FGF7, ADCY3, MAP3K5, RAB3B, UBE2S, RAB38, CLEC3B, MKI67, P2RX7, FBP1, GNAZ, PAK5,
ABI3BP, TP53, PLCD1, GRK7, LIG1, MOK, TAP1, MLKL, RHOT1, NEK8, RFC4, RIPK2, SMG1, SMC2, F11, SMARCA1, GCK, APOE, HCK, TXK, ATP5F1B, CAD, KIF3C, RAB3A, KIF15,
UBE2F, CREG1, ABCA1, TARS2, RAB3C, DDX47, CD44, RAB34, ATP1A3, RAP2C, MAPKAPK2, CDK3, RAF1, UBE2QL1, ARL6, GNA11, ACTC1, HAPLN4, LRRK2, FBLN7, KIF18A, NME9, NLRP6, ARHGAP35, RALB,
KIF9, CPNE1, EPHA3, SEPTIN12, CAMK4, WEE1, ILK, MYO5C, GLTP, EHD3, SLFN12L, NLRP1, DHX35, VLDLR, PDS5B, PIM1, GRK2, HK3, ITK, NOS2, AK9, CHST12, FPGS, RIMKLA, HSPD1,
YTHDC2, YME1L1, MAPK7, DEFB114, THRAP3, CXCL6, RAB41, HBS1L, DDX21, CNGA3, YES1, CCT6A, NLRP9, MTG1, EIF2AK2, ZNG1E, MAP3K13, FLAD1, HCN1, GMPS, XRCC3, ARL5C, PIP5K1C, CDK16, CAMKK2,
KIF26A, OPLAH, RAP2A, RND3, PPIP5K2, DGKE, DNAH7, STK24, CCL23, RALA, LRRTM4, KIF21B, MYO1E, TBK1, HIPK1, NUAK2, ACSM6, DHODH, ENPP1, DCTPP1, ATP5F1A, NTRK3, PGLYRP3, GLA, MYO10,
AK1, LYVE1, ABCA2, MYO1B, NID1, CDKL3, TGFBR2, HSP90AA1, ABCA8, STAB1, GATC, RND2, CHD9, RAB40AL, PRKAR2A, GET3, TRPV1, MOV10L1, ERCC6, PTK2B, VARS2, HFM1, RIPK3, PDE6C, MSH4,
GARS1, MARK2, FGFR1, KCNJ1, RAB13, DYRK3, ERN2, RAB40A, NUDT16, IARS2, ZNG1F, ETNK1, PRKAR2B, SARS1, WHR1, HSPH1, RAN, GUCY2C, KDR, DNAH11, KIF20B, ABL2, ARL13A, CKMT2, HSPE1-MOB4,
TUBB4A, ATP10B, RUNX3, SBK3, MYO1A, NUAK1, AOC1, HELZ2, SRMS, TAOK3, DCAKD, PTPRF, RAPGEF3, TIMM44, DDX51, GLUD1, EGFR, WNK1, RAB28, INSR, LAMA1, MYLK2, SDCBP, NME5, ADCK1,
CHUK, SMC4, GIMAP1, G3BP1, UBE2Z, EPHA10, PNCK, ERAL1, KIF1C, STKLD1, DAG1, RAB8B, MDN1, ATP2B3, SLFN14, TUBB3, ARL4A, PRELP, BLM, RAB11B, AGR3, NME4, PALM3, KIFC1, KIF1A,
GART, KIF16B, PRKACB, CLPB, QRSL1, LMAN2, MASTL, RERG, TRIP13, NARS1, SAA1, PRKD3, ACSL4, ADAMTS1, NKIRAS2, ATR, GLUD2, CDC42BPB, PDE4B, MELK, DNM1L, NEK9, EIF4A1, NCAN, LANCL2,
SUCLG2, NTRK1, LATS2, RAB15, MRAS, SUCLG1, SHPK, EIF2S3, SYT1, TCP1, SGK1, MOCS3, TRIB3, IARS1, SYK, SDC1, XYLB, CHIA, FARSB, HABP2, ARL5A, TRIB1, STK17A, IPMK, BBS12,
IP6K3, RAB12, UPF1, PTK6, PCSK6, RRAS2, VCP, NUBPL, RAD51C, TESK1, CSNK1A1L, RPL22, SELL, CHD6, TSSK2, APP, ALPK1, ST13, RAD54L2, INO80, RABL2A, FANCM, FKBP4, MYH15, KIF7,
EIF4A2, GATB, LTK, ATP6V1B2, OPA1, EIF2AK4, HRAS, DPYSL3, CDK17, POLR3A, PRKCD, SHH, VWF, GAS6, EEF1A2, TRMU, DDX39A, ATP8A2, PSMC1, CTSG, GTPBP8, DDX49, STYK1, MYH13, HIPK2,
TPX2, CCT8, RAB2A, ATP12A, DDX3X, MCCC1, ARF6, GNL3, SPAST, CAMK2D, KIF27, SPEG, AK5, NMUR2, ABL1, CPTP, HSD17B12, ARL13B, PDK4, KIF14, PDE10A, CYB5R3, TYW1B, RAD51B, CDK20,
PNPLA8, DYRK1A, RAB24, CILK1, STK32B, CHIT1, PAFAH1B1, DDX54, GIMAP6, ABCA4, RAD51, ABCC8, CDK6, DDX20, UHMK1, CIITA, JPH2, DYRK2, TWF1, TOR2A, CCT7, BPIFA2, PC, PTAFR, STK31,
ADAMTS8, CDK12, DAPK1, ENTPD8, SRPK1, BUB1B, ATP8B2, OAS3, RAP2B, KCNJ10, AK6, CAMKK1, PI4K2B, RASA1, NLRC3, TUBB, ERBB3, MAP4K2, ABCC2, VIT, PI4KA, NLRC4, NEK1, DYNC2H1, EPHA5,
ABCC9, WEE2, DNM3, NDOR1, ATP6AP1, ATP8B4, DNM1, KIF3B, MYO19, RAB14, THG1L, RAB8A, ARL11, PANK1, NMRK1, AKT2, TUBB2A, PF4, PDPK1, ATAD1, RAB7B, NUBP1, IMPG2, RPS6KA2, SPON2,
NDUFA10, CNTN1, FGF9, ACLY, DYNC1LI2, TAP2, BRAF, DCAF1, TTN, CCL15, DNA2, CIT, DIRAS1, PKLR, PNPO, NME8, AURKB, CTPS2, CDK15, DDX52, GTPBP6, TGFBR3, PGK1, SEPTIN14, FAM20B,
PRPS2, ABCG5, SERPINA10, CSNK1D, PTPA, TTF2, POLA1, CMPK1, PEBP1, NIF3L1, PRKACG, DCN, AAK1, IFT22, GNAS, APOA5, MYH14, ACVR1, ABCF2, UBA5, DHX37, PAK1, LIPG, CCT5, RAB40C,
APOH, AK7, STK3, CLCN6, SEPTIN10, N4BP2, CAMK2B, AK2, TTL, MFGE8, DDX1, ASS1, MYO3A, ABCC3, HSPA5, KSR2, LSG1, TOR3A, ERBB2, ARL8A, GMPPB, GPN1, RAB43, TTK, RAB1B,
CAMKV, PRKX, HNRNPU, PHKG2, ATP10D, RPL29, GBP1, UBE2D1, UBE2E1, LTF, DHX8, RHOBTB3, RAB1A, BAZ1B, SMARCAL1, PAPOLG, NLRP5, ERCC2, ACSM5, LIPC, NADSYN1, CPNE6, TLK2, DCLK2, CNGA4,
TTBK2, CSNK1G1, STRADB, ERCC3, GPC4, PSKH1, HSPA4, BCAN, DDX41, GPC2, NOD1, KNG1, MCM4, ATP8B1, RECQL5, SLC22A4, AZU1, AK8, ATP1A1, GTPBP4, IKBKE, MYO1C, CLK4, DGKA, CCT8L2,
STK40, TUBE1, PAPOLB, RRAGA, RPS6KA3, MTG2, PRKCI, APRT, PDK1, FGFR4, RSPO2, GEM, DNAJA3, ABCA3, MAPK10, LATS1, ST8SIA2, UCK2, DNAH9, PRPS1, TLK1, HAPLN3, ATP13A2, ERN1, ORC4,
PGLYRP2, MAPK11, TSSK3, MSH6, PASK, MYH10, GUCY1A2, ACSM2B, MYO16, HIPK3, DNAH8, RAPGEF2, IGHMBP2, RPS6KB2, ATP9A, CDK10, RHOA, MTPAP, STK32A, CHEK1, ENTPD3, OXSR1, SMC5, MAP3K11, RET,
FBXO27, MAPKAPK5, BPIFC, ACSS2, SCYL2, CDK1, KIF5A, ZNG1C, PDE4A, ARF3, RAB21, ADCY2, RAB20, TESK2, BGN, ENTPD2, CCN2, MUSK, TUBB8, DDX18, SMARCA5, DDX23, IP6K2, AURKC, EPHA2,
ANOS1, ORC5, ABCA9, SAMHD1, HLCS, EIF4A3, LDLR, GNL3L, PIK3CA, BMP7, PAN3, CLCN7, PFKFB3, ABCB1, SLC27A2, IRGM, MDK, SELP, MSH3, PDE6G, GSPT2, EEFSEC, RNGTT, MAPK12, BRSK2,
GBP6, HRG, RPS6KL1, SLFN5, ULK2, TGFBR1, MET, RTEL1, RAB11A, RASL11A, ABCC12, RASEF, CHD4, ITGB1, MAST2, GNAT3, ACSL5, NLRP3, ITM2C, PRKG2, LIMK2, PSKH2, DNAH12, COASY, STK17B,
C6orf15, POLR1B, STK4, DHX38, PDE11A, GSS, SEPTIN9, ASNS, MAP2K5, VCL, RHOBTB2, XRCC2, CLCN3, ATP2C1, HKDC1, HYOU1, GPC1, CDK8, DRC11, TBCK, RS1, ZNF207, TUBB6, CHD3, FLT4,
RAB10, ACACB, TOR4A, MVK, EPHB2, EPHA4, ITM2B, SCIN, RARS1, ARAF, KIF4A, GTPBP10, SYT3, FPGT, MAGI1, KIF2A, KIF21A, NKIRAS1, ADCY6, HIPK4, CARNS1, FGR, MYO1G, CDKL4, MOV10,
MTHFD1, MLH1, PIP5KL1, TGM2, THBS3, ACTR3B, PDGFRA, PRAG1, CSNK1A1, PIF1, PRP4K, GSPT1, LARS1, GIMAP2, RAB9A, RAC2, MAPK14, PIGK, MAP2K4, DCLK3, FARSA, DDX53, PODXL2, GALK2, MAP2K6,
RAC1, HK1, RHOH, MAK, RAB7A, CCT6B, TEK, FRK, EIF2B2, EARS2, BMP2K, SLC28A1, EPHA1, MYH3, DNM2, STK33, JAK1, TRPM6, GNAI1, CDC42BPA, OASL, TNFAIP6, POPDC2, C1QBP, SEPTIN8,
LGALS1, GSK3B, KATNAL2, PGK2, HMMR, PRKD2, MAP3K14, CFH, PFKP, ATP9B, PLK4, TRIL, STAB2, FLT3, CLK3, ERBB4, HCN4, CEACAM5, RTKN, KIF5B, DQX1, HSPA12A, RAB33A, NEK4, MAP3K19,
APLP1, GNE, SEPTIN2, RNASEL, STK36, DMPK, DDX42, ATP11B, ERAS, GAL3ST3, ATP4A, UBE2A, NSF, SGK2, PIP4K2B, TYK2, GIMD1, DPEP1, FST, TEX14, HARS2, RAB33B, RAP1B, ADGRE2, MAPK15,
PAICS, HSPA2, ACTBL2, RIOK3, ABCB8, STK39, SMARCA4, CCN5, ATRX, GUCY1B1, DAPK2, DHX29, FLNA, UBA2, TREX1, TDRD9, REM1, PKM, RAB39A, MYO18B, RASD2, CANX, DDX10, TUBA1B, SMARCA2,
DYRK1B, FCHO2, NLRP12, DSTYK, LGALS2, KCNT2, RPS6KC1, EPHB1, ARL3, NOS1, NEK11, FARS2, LXN, RAB5B, DDX50, MPO, RIPK1, CCN4, CXCL13, SMC1B, CTSS, ADCY8, RAB32, LCK, FGFBP1,
PIP5K1B, ULK4, ALPK2, NRBP1, NLRP13, DNAH6, DHX36, ATP7A, GNAT2, MAP3K2, ROCK2, AFG1L, NLRX1, CHODL, MAPK1, IPPK, PFKFB1, CHRD, GUK1, P2RY4, GNA14, SLFN12, ACTR3C, PAK2, MTIF2,
RFC5, MAP3K1, TRPM4, DGKI, SCYL1, FGFBP3, RERGL, AKT3, ERCC6L, UBA1, PIGU, ABCC11, NEK5, CUL9, NDNF, RECQL, NTPCR, EPHB3, CLEC4F, MAST3, PGLYRP4, VEGFA, ATP2C2, MCM5, ACTG1,
UBA7, ANG, ITGAM, KIF5C, MIEF1, LMTK3, RAB42, KIF1B, MYO1D, RTCA, GK5, CDK2, FCSK, RAD50, STK10, RAB6C, GPN2, CCN1, SPHK2, GNAO1, MAP3K4, MFN1, HS3ST5, HAPLN2, CHD1L,
BMPR2, DPH6, UBE2C, GCKR, CGAS, FCN2, ACSBG2, RUNX2, CDA, RAD17, RBKS, DNAH5, RIT1, PFKFB4, TRPM7, EP400, SMARCAD1, NME1, EPRS1, MPPE1, AXL, ARF5, KCNJ11, DDX27, CHD2,
MAPK9, SEPTIN3, CCL7, TRAP1, RABL6, PIK3C2A, ABCA12, KIF22, MSH2, CCL8, GNAI2, DHX15, DNAH14, KIF20A, EPHA6, RFK, TOR1A, CSK, MAP3K8, PKN2, FGF10, ABCB9, GRK1, DMD, PIK3C2B,
PGLYRP1, ABCA5, MAP2K7, L1CAM, OS9, PRKCH, GREM2, CARS1, TUBAL3, UBA3, TREM2, MAPK4, MVD, SEMA5A, ADCY9, GPAA1, ATP13A1, RASL12, DDX24, LMTK2, PLK2, PIK3CG, BMS1, RECQL4, RTCB,
CENPE, PFKFB2, PKDCC, NLRC5, MAPK8, DDX56, EIF2AK3, ATP2A2, SARS2, DDX4, HELB, ACACA, VRK1, MYO6, MOCS1, RAB4A, UBE2D4, CASK, TUBA3E, NMRK2, PSMC4, MYO9B, FYN, ATAD5, SCARB1,
PIK3R4, WRNIP1, NUBP2, TRIT1, PRKCQ, SLC28A3, FES, ITGB2, KATNA1, ITGA3, RAB23, KIF13A, SRL, CLIP3, DDR2, GNA15, VEGFB, FBXO6, MYH1, DICER1, DALRD3, GPC3, MYO7A, ATP10A, CDK5,
SYN3, HELLS, CHID1, IRAK4, CDK4, KRAS, TENM1, RAB25, UCKL1, UBE2H, CTSB, P2RX6, GPNMB, BMPR1B, NPR2, LIG4, DNAJA2, RABL2B, ITPKC, AFG2B, ANXA6, PDK2, KIF4B, UBE2E3, ADSS2,
UBE2N, TARS3, ROR1, RAPGEF4, RAB27B, ENG, KIF25, ABCB6, IP6K1, RNASE7, DHX34, RASL10A, PAPSS2, ARL2, FBH1, CCT3, ASCC3, NLRP10, HLTF, FGFRL1, KIF13B, AARS1, SOST, EPHA7, FGFR2,
ACTN4, IRAK3, PRKAA2, EPHA8, MYH8, EIF2AK1, ADIPOQ, PRKAG2, GAL3ST4, RARS2, MYH4, MAP2K1, ACE2, MCM9, GIMAP8, SRPK2, PRKDC, APAF1, TNK2, MTHFD1L, MAP3K12, SERPINA1, NMNAT3, P2RY1, PANK2,
CAVIN2, AGAP3, BMP4, NME7, SEPTIN4, DDX46, SLC28A2, RAC3, TTBK1, TENT2, GUF1, RPS6KA6, EPYC, ATP7B, CFTR, PIK3C3, CAMK2G, RHOV, EIF5, URGCP, EFTUD2, SERPINC1, UBE2M, HSPA1L, DMC1,
SEPTIN6, MAP4K1, MYO7B, ADA, SMC3, DAPK3, NEK7, TIE1, STING1, MCM8, GUCY1A1, PCK2, RHOT2, ABCA10, MAP3K20, GPN3, ARF1, ROCK1, DHX30, NEK3, RAB6A, PKMYT1, ADSS1, BTK, LAYN,
ADCY7, NRK, CHD7, GTF2F2, PANK4, KIF24, ATAD2, SETX, ZNG1B, VTN, ABCB10, RSPO3, RHOG, SLIT2, SPHK1, UBE2D2, SLFNL1, GPC5, KIF11, MAP4K5, ABCB7, PRKAG3, EHD4, MYO5B, ABCA7,
ABCD1, ATP1A4, DYNC1H1, GIMAP7, CDC6, NWD1, PDXK, PDE5A, PPIP5K1, SMOC2, RANBP17, UCK1, RPS6KB1, SPG7, GRK5, CD1C, LBP, ARL15, SCN8A, RAB5C, AGR2, SEPHS2, LRGUK, STK11, MYO5A,
ABCC1, BUB1, RAB31, LONP2, UBA6, CDKL2, CLK1, RAB4B, RRAGD, TSSK6, IDH3G, MSH5, KCNJ8, CDC42, AMHR2, RUNX1, MAPK3, RAB29, HAO1, PCOLCE, GNAI3, RIMKLB, ATP6V1B1, NADK, TOP2B,
ABCF3, MAMDC2, IGF2R, LIPI, DGKZ, RPS6KA4, ACSL6, GCH1, TYRO3, STX1A, ETNK2, PEX1, RAB5A, PRG2, PCOLCE2, ACOT12, SLFN11, FIGNL2, PIP, ACVR1C, NAXD, AAMP, COL13A1, GNAT1, ORC1,
BBS10, RIOK1, MAP3K10, SRPRA, ABCD3, ABCD2, KIF2C, ADA2, PDK3, CMPK2, IRAK2, ATP11C, RFC2, VPS4B, SERPIND1, THY1, VIL1, DARS2, IFT27, TRNT1, AARS2, SEPTIN7, PRPS1L1, TUBG2, ADCK2,
UBE2I, THBS2, ARFIP2, CPS1, ATAD2B, RNF146, IDNK, LIPH, DNAJC5, DDX6, HSPA13, DDX28, HSP90B1, CDKL1, OARD1, COMP, UBE2Q2, CLK2, PIK3CB, RFC1, GNL2, NMNAT1, PIM2, STK38L, NUGGC,
GTPBP2, DNAH1, ATM, ATP6V1A, CSNK2A2, DARS1, PIK3C2G, DDX5, RAB39B, LRPAP1, PDCD5, ARL8B, STK26, FIGN, OAS1, ACVR2B, TRPV4, LACRT, MYLK, AK3, KHK, TOP2A, ERLEC1, TUT1, SNRK,
ATP2A1, CHST15, MTRR, HASPIN, TK2, GNL1, TGFB1, ZNG1A, KIFC2, VWA8, NLRP14, HSPA14, SHPRH, LONP1, CTSL, PFKM, POLR2B, UBE2D3, NLK, SLK, FN1, ECM2, NEK6, HUNK, SESTD1,
RRAD, DNAJA1, PAK3, SOD3, RASD1, MST1R, MAT2A, ACSL1, MAP2K2, DDX43, FIGNL1, ITPK1, MTOR, PANK3, NOA1, WARS2, LAMB1, ACVR2A, CAMK1, PARS2, PINK1, ANKK1, MARS2, ADAMTSL5, ADORA1,
ADCY4, NADK2, RRAGB, SPO11, ARF4, UBE2G2, RHOU, CDC34, SYTL2, NUDT2, CNGA2, RHOC, LMTK1, P2RX3, RAB35, GNAQ, PLK5, DYNC1LI1, NAIP, ACSF3, PBK, PIP4K2C, SAR1A, UGP2, RASL11B,
RRM1, MX1, EEF2, RHOD, PCCA, CTPS1, HYAL2, LTBP4, ARL10, NOD2, SYT4, COL5A3, PFKL, DDX19B, TUBA1A, SRXN1, TUBA4A, ACSM3, STK32C, PDE6H, ABCB4, CSNK1G3, TRANK1, DDR1, CHEK2,
DDX55, LIG3, MFN2, CKM, FER, ILF2, MMAB, HSPA6, MYH7B, ABCG8, NDUFV1, GBP2, RPS6KA1, GK, SLC27A5, DHX16, ABCG4, FLT1, TRIM72, TDRD12, XRCC6, CHTF18, EIF2B1, TNK1, FOXRED2,
UBE2G1, ATP8B3, KIAA0232, GIMAP4, FGFR3, RHOJ, MAP3K6, COQ8A, DNAH3, FDXACB1, COL25A1, GBP3, SUPV3L1, CHI3L2, TWNK, SEPTIN11, KIF23, ACTA1, RAD51D, F7, DRG2, DGUOK, RPS6KA5, NAGK, SUCLA2,
VRK2, RAB2B, CDK11B, RAB26, TKFC, NOS3, RAB27A, PGS1, CSNK1G2, GPHN, TGFA, ACVRL1, CDK13, MAP3K3, RAB3D, IDE, MYLK3, ALPK3, DDX11, ACSS3, ARL4D, LTBP2, VARS1, ACTR1A, MYO3B,
RAD54B, IL2, FIBCD1, NRP2, AGRN, PSTK, UBE2O, AFG2A, NOLC1, SPOCK3, NPTN, DNAH10, ABCF1, ARHGAP5, ABCG1, HK2, WARS1, RHEB, PNP, MKNK1, SMC1A, ACTG2, CALR, CERK, PDE3A,
FGF4, PAPOLA, ATL2, POMK, TOR1B, JAK2, RSPO1, MAP3K9, YARS2, CCN3, DRG1, POPDC1, RAB22A, EIF5B, CREG2, KIF12, KIT, PRKCG, LAMC1, MYH2, EPHB4, BRSK1, CKB, NAV2, SPAG1,
UBE2K, VCAN, PMS1, GALK1, ARL9, PRKCZ, GTPBP1, DTYMK, PEX6, NIN, PRKD1, CDK9, GLB1, ERCC6L2, BLK, CTBS, HELQ, AGK, CCT4, MCM2, KARS1, ATAD3C, PSMC6, IRGC, PYGL,
ULK3, UBE2E2, VRK3, NDUFA13, PLEKHA8, GFM1, BCS1L, UBE2T, PLK3, MKKS, FICD, SRPRB, DCLK1, PRKG1, RAB6B, RENBP, EHD2, CDK7, ATP11A, SBK2, PDE1A, TEP1, PRKCA, ABCC10, KIF3A,
KIF19, HAO2, MARK4, GNA13, RHOQ, ABCA13, SPOCK2, RIGI, RHEBL1, LRRK1, KALRN, IRGQ, MKNK2, GFM2, DNAJC27, DDX25, FGF1, TLR2, ZRANB3, SUSD5, KIF18B, TP53RK, XRCC5, FSTL1, ATP5F1D,
OBSCN, SRR, IFIH1, POLR3B, MCMDC2, DGKH, ACTB, TAOK1, PRKCE, NEK10, OAS2, CNGB1, ABCB11, TUBB4B, EEF1A1, JAK3, SYN1, FGF2, GBP5, HDGF, MYH7, ABCB5, GRK3, UBE2R2, SCG5,
GLUL, HSPA9, ACSM2A, DDX31, CNGA1, OVGP1, NRP1, MYLK4, IKBKB, ALK, SKIC2, NMNAT2, ROS1, ADCY10, NLRP11, PKN1, ARL4C, H1-7, RRAGC, P2RX5, DDX3Y, HSPA4L, MYO1F, MATK, DHX58,
ANXA9, ACSS1, TSSK1B, HSPA12B, AFG3L2, SIK3, PLK1, PFAS, TUBB2B, TAF1, RUVBL2, PRKCB, ADK, ATP13A5, MYO18A, MAPK13, IRAK1, NRAS, CHD8, DNAH2, CHKA, PSMC5, MAST1, TSSK4, SFRP1,
NLRP8, PSMC2, ST8SIA4, SBK1, UBE2Q1, PI4K2A, KTI12, CLCN4, ARL16, RHOB, RRAS, PCK1, SYN2, ST8SIA3, PTK7, P2RX2, CCDC80, UBE2B, PIM3, AURKA, PIK3CD, SCYL3, PF4V1, PHKG1, KIF2B,
ARHGEF5, WNK3, MCCC2, DGKQ, PXK, GUCY2D, GBP4, DCK, ATAD3B, MYH11, NIM1K, LIMK1, CHI3L1, ITPKB, CLP1, NTRK2, YARS1, HSPA8, CAMK1D, ATP13A3, TUBA1C, RAB30, CPLANE2, DGKB, RSPO4,
SLC22A5, SERPINA5, RIT2, ENTPD1, PKN3, ABCD4, MLH3, SRC, P2RX1, MYH6, DHX57, MERTK, PGF, PIP4K2A, RAP1A, UBE2L3, CEMIP, SNRNP200, SWAP70, ATP1A2, GRK4, CD300A, ATL3, MAP3K15, HBEGF,
GAK, CCL2, BRIP1, ROR2, DGKK, CDK11A, GUCY2F, MOS, STRADA, MMAA, ACVR1B, ABCA6, PSMB4, PAK6, SEPTIN1, CNGB3, DROSHA, DDX17, HHAT, ABCC4, MARK1, ACSL3, PCCB, ATP8A1, COL5A1,
SEPHS1, ATP2B4, DDX19A, ACSBG1, PAPSS1, TK1, TNIK, TAOK2, EPHB6, PTN, HPSE2, DIRAS3, ATL1, CACNA1B, STARD9, PDE4D, PSMC3, EGFLAM, MINK1, TUBG1, DDX60, MAPK6, HSP90AB1, REM2, RAB19,
PRKACA, PMVK, STK38, TRIM23, RNF112, ACSM4, UBE2J2, AKT1, CDK14, PRKAR1A, RAB40B, MAT1A, CNTN2, BTAF1, CRISPLD2, POR, APLP2, THBS4, AASDH, CD14, MAP4K3, CAMK1G, ACTA2, GTPBP3, POLQ,
ULK1, SMCHD1, PRKAR1B, GBP7, MPIG6B, ADCY1, KIFC3, UBE2U, ATP2A3, DNAJA4, CDKL5, DGKD, GIMAP5, MARS1, ELANE, VNN1, OLA1, DHX32, BMX, RAD54L, ZNF146, STK35, TUBD1, TLR4, RAB17,
MCM6, RABL3, PTCH1, ACTR3, CHKB, ACSM1, HARS1, MCM3, RASL10B, DYRK4, PEAK1, MAGI3, DDX59, ALDH18A1, NLRP4, HCN2, ARL14, SERPINE2, AZGP1, VIM, RIOK2, EFL1, SMC6, AACS, KIF17,
RAB37, NAT10, LPL, ACTR2, INSRR, MTREX, GSK3A, TMEM250, BPI, STK16, CDK19, NME6, PRKAA1, TRIO, EHD1, CSNK2A1, BSPH1, WNK4, GPC6, PTK2, VPS4A, EPB42, MAST4, ITPKA, ADCY5,
NLRP2, SIK2, SRPK3, RAB9B, APOB, POSTN, ABCC5, MAP3K7, ADAMTS3, KIF6, JCHAIN, CCN6, DDX39B, STK25, MAP3K21, ABCE1, SLFN13, RUVBL1, GNA12, AGAP2, RAB18, ME1, NVL, ARL1, RHOBTB1,
CDC42BPG, FASTK, DHX33, DGKG, RP2, MARK3, ABCC6, CARS2, PDIK1L, NOL9, MAPKAPK3, SLIT1, ATP13A4, CSNK2A3, QARS, ACTR8, TUFM, SAR1B, ARL5B, HSPE1, PMS2, MCM7, MSTN, TWF2, ZAP70,
NLRP7, DDX60L, MAP2, CCT2, RND1, PLA2G5, ATAD3A, CXCL10, HCN3, PNKP, WRN, HAPLN1, ACSF2, CLPX, GK2, CDK18, P2RX4, RYK, PDE2A, ATP2B2, TARS1, ACTR1B, MYO15A, ARFRP1, SRCAP,
PAK4, FBXO2
